response to auditory stimulus
Drosophila melanogaster, Gene Ontology annotations

Any process that results in a change in state or activity of a cell or an organism (in terms of movement, secretion, enzyme production, gene expression, etc.) as a result of an auditory stimulus.

Identifier: GO:0010996
Synonyms: response to sound; response to sound stimulus
Parent terms: is a response to mechanical stimulus
Child terms with annotated genes: auditory behavior (2)
Aspect: biological process
Evidence codes: IDA direct assay; IMP mutant phenotype

Genes annotated directly (6):
- Dnah3 (dynein, axonemal, heavy chain 3): involved in, IMP PMID:26608786
- Dnai2 (dynein, axonemal, intermediate chain 2): involved in, IMP PMID:26608786
- iav (inactive): involved in, IDA PMID:23898199
- nan (nanchung): involved in, IDA PMID:23898199
- nompC (no mechanoreceptor potential C): involved in, IDA PMID:23898199
- nrv3 (nervana 3): involved in, IMP PMID:24003166

Further genes annotated to more specific terms (2):
- btv (beethoven)
- Root (Rootletin)
